TBA (M41.3)
Homo sapiens, Blood transcription modules (Li and others, 2014)

Genes (10):
CYP11B1, DEFA5, DMD, EPHB1, ERBB4, HOXC10, NPR3, PEG3, PRO2012, TFAP2A
